Compound: PD227180
Species: Homo sapiens
Database: Probes & Drugs

Targets (8):
- ALDH1A1 (aldehyde dehydrogenase 1 family member A1): biochemical pActivity 4.55
- HPGD (15-hydroxyprostaglandin dehydrogenase): biochemical pActivity 4.55
- IMPA1 (inositol monophosphatase 1): biochemical pActivity 4.95
- KDM4E (lysine demethylase 4E): biochemical pActivity 5.5
- NPC1 (NPC intracellular cholesterol transporter 1): biochemical pActivity 6.2
- POLB (DNA polymerase beta): biochemical pActivity 4.9
- RAB9A (RAB9A, member RAS oncogene family): biochemical pActivity 6.4
- SMN1 (survival of motor neuron 1, telomeric): biochemical pActivity 5.15
